GO term: regulation of toll-like receptor signaling pathway
Species: Danio rerio
Database: Gene Ontology annotations
Description: Any process that modulates the frequency, rate, or extent of toll-like receptor signaling pathway.
Identifier: GO:0034121
Synonyms: regulation of TLR signaling pathway; regulation of toll-like receptor signalling pathway
Parent terms: is a regulation of pattern recognition receptor signaling pathway
Regulates: regulates toll-like receptor signaling pathway
Child terms with annotated genes: negative regulation of toll-like receptor signaling pathway (5); regulation of MyD88-independent toll-like receptor signaling pathway (1)
Aspect: biological process
Evidence codes: IEA electronic annotation

Genes annotated directly (1):
- si:dkey-237j10.2 (si:dkey-237j10.2): involved in, IEA

Further genes annotated to more specific terms (5):
lgr4 otud4 rnf115b sarm1 usp4
